# Acute phase response

Organism: Homo sapiens
Source: Human Phenotype Ontology gene annotations

Presence of one or more manifestations of the acute phase response. Acute phase proteins (APP) are blood proteins primarily synthesized by hepatocytes as part of the acute phase response (APR). The APR is part of the early-defense or innate immune system, which is triggered by different stimuli including trauma, infection, stress, neoplasia, and inflammation. The APR results in a complex systemic reaction with the goal of reestablishing homeostasis and promoting healing.

Genes with this phenotype in their diseases (2):
- PRG4 (proteoglycan 4): Camptodactyly-arthropathy-coxa-vara-pericarditis syndrome (ORPHA:2848)
- PSMG2 (proteasome assembly chaperone 2): proteasome-associated autoinflammatory syndrome 4 (OMIM:619183, 1/1)

Further genes annotated to more specific terms (209):
SLC29A3, PLD4, SDHC, SLC34A3, HLA-B, RAG2, SLC25A38, CP, C4A, NCF4, AP1S3, AIRE, CDKN2B, HLA-DPA1, TLR4, KCNN4, ELF4, ANKRD55, PTPN2, ARPC1B, OTULIN, UBA1, RET, IL37, PTH1R,
ITK, MLX, TGFB2, UNC13D, STAB1, PIK3CG, PIGA, PKLR, MIF, SLC7A7, BMP6, IL2RB, SCARB2, MDH2, UBAC2, TICAM1, STING1, NF1, CARD10, DCLRE1C, VHL, GBA1, SH2D1A, HMOX1, IL6ST,
CPOX, CLDN19, PSTPIP1, CD247, CASP10, SEC61A1, IL2RA, MVK, TRPV6, NLRP1, TFR2, TGFB1, RNF31, PRKCD, PIEZO1, LACC1, CASR, FLT3LG, CPA1, MAN2B2, CDC73, STX16, TMEM127, IFNGR1, C1QB,
HLA-DRB1, PSMB8, LIN28B, MYD88, FTL, STXBP2, IL10, MPV17, SLC22A4, PRSS1, FTH1, UNC93B1, PHOX2B, IL12A-AS1, TBCE, CYP27B1, GNAS-AS1, SLC19A1, DLST, ALK, ARPC5, SDHB, SYK, SLC25A11, CTLA4,
MEFV, IFIH1, STAT4, POMP, CIITA, PTPN22, CYP24A1, MAX, SDHAF2, FOCAD, VDR, TMPRSS6, STEAP3, PSMB9, HACE1, LYST, TBK1, BCS1L, CLDN16, IFT56, PUS1, PHEX, PRTN3, ZNFX1, IL1R1,
CD244, TLR3, MCM10, STX11, HAVCR2, LYN, P4HA2, ITGB2, SLC4A1, NAXD, NLRP12, ERAP1, TRAF3, CDKN1B, SLC34A1, KLRC4, KL, ADORA2A, NLRC4, RAG1, FAS, IL23R, SLC40A1, PRF1, LMO1,
IL12A, BMP2, SAT1, CTRC, ADA2, GLRX5, CYP2R1, PSMB4, HFE, GCM2, AK2, COPA, IRAK1, LBR, NOD2, FAM20A, TREX1, RC3H1, RFC4, XIAP, PTPN6, C2orf69, FH, DEF6, PRSS2,
LPIN2, NLRP3, CYP3A4, UMOD, IL12B, HLA-DPB1, HJV, MYCN, PLCG1, IFNG, SHARPIN, TNFRSF1A, IL6, PTH, SDHA, NFKBIL1, SOST, IL1RN, HAMP, OCRL, RNU4ATAC, LMNA, PDE4D, PRKAR1A, TBX1,
MEN1, IL36RN, SPP1, SDHD, CCR1, STAT2, KARS1, GNAS, KIF1B

Identifier: HP:0033331
Parent terms: is a Abnormality of metabolism/homeostasis
Child terms with annotated genes: Increased circulating ferritin concentration (57); Elevated erythrocyte sedimentation rate (80); Elevated circulating C-reactive protein concentration (90); Elevated circulating hepcidin concentration (3); Elevated circulating serum amyloid A concentration (2); Abnormal circulating calcium-phosphate regulating hormone concentration (51)
